# DG(18:0/0:0/22:4n6)

Organism: Homo sapiens
Source: Harmonizome dataset HMDB Metabolites of Enzymes
Set type: metabolite
Association: protein-metabolite associations by manual literature curation
Measurement: association by literature curation

Genes (108):
PRKCA, CDIPT, PNPLA3, PRKCI, PLCZ1, RASGRP4, PRKD2, PRKCB, LIPG, STAC3, TRPC7, PRKCH, PLCB1, DGKB, AWAT1, PNLIPRP3, PNPLA4, PNLIP, VAV3, LIPF, ARAF, LIPE, PRKCQ, PRKCG, DGAT1,
PLPP3, PLCB3, PRKD3, CDC42BPA, PRKCD, DGKQ, ARHGAP29, MOGAT3, GAL3ST1, DGKH, DAGLB, ROCK2, LPL, GMIP, PNLIPRP2, CDC42BPG, PLPP2, PITPNM1, PLCD3, PLCG1, PGS1, PCYT1A, BRAF, SLC27A1, PNLIPRP1,
DGKE, PRKCZ, MYO9B, MOGAT2, ARHGEF2, UNC13A, PRKCE, PLEKHM3, TNS2, PLCE1, DGAT2, UNC13B, PLCB2, PLCH1, CIT, PLEKHM1, ARHGEF28, CDC42BPB, ARHGAP45, RAPGEF2, PLCD1, PLCB4, PRKD1, PLCH2, DEF8,
PNPLA2, RAF1, UNC13C, DGKA, RASSF1, MOGAT1, PLPP1, DGKK, CHPT1, KSR1, AWAT2, CEL, CDS2, SGMS2, RASGRP1, PLCD4, DGKD, ROCK1, SGMS1, AGK, DAGLA, VAV2, DGAT2L6, DGKG, CDS1,
RASGRP2, AKAP13, PLCG2, TRPC6, KSR2, TRPC3, LIPC, DGKI

Link: http://www.hmdb.ca/metabolites/HMDB56054
